autosomal recessive progressive external ophthalmoplegia with mitochondrial DNA deletions 5
Drosophila melanogaster, Alliance of Genome Resources disease annotations

A chronic progressive external ophthalmoplegia that has material basis in homozygous or compound heterozygous mutation in the TOP3A gene on chromosome 17p11.2.

Identifier: DOID:0111524
Synonyms: PEOB5; progressive external ophthalmoplegia, autosomal recessive 5
Parent terms: is a Progressive External Ophthalmoplegia with Mitochondrial DNA Deletions, Autosomal Recessive
Evidence codes: IEA electronic annotation

Associated genes (1):
- Top3alpha (Topoisomerase 3alpha): implicated via orthology, IEA based on TOP3A (Hsa)
